Heart Injuries
Rattus norvegicus, Rat Genome Database disease ontology annotations

General or unspecified injuries to the heart.

Identifier: DOID:9007588
Synonyms: Heart Injury; Traumatic Cardiac Rupture; Traumatic Cardiac Ruptures; Traumatic Heart Rupture; Traumatic Heart Ruptures
Parent terms: is a Thoracic Injuries
Child terms with annotated genes: Acute Heart Injury (4)
Evidence codes: IEP expression pattern; ISO sequence orthology

Genes annotated directly (10):
- Opa1 (OPA1, mitochondrial dynamin like GTPase): IEP PMID:25677476
- Tnnt2 (troponin T2, cardiac type): ISO from CTD PMID:19854236
- Myl1 (myosin, light chain 1): ISO from CTD PMID:19854236
- Il1b (interleukin 1 beta): IEP PMID:17719662 | ameliorates, ISO PMID:32084395
- Tnf (tumor necrosis factor): ameliorates, ISO PMID:32084395
- Fis1 (fission, mitochondrial 1): IEP PMID:25677476
- Aldh2 (aldehyde dehydrogenase 2 family member): ISO from CTD PMID:23500772
- Tgfb1 (transforming growth factor, beta 1): ameliorates, ISO PMID:32084395
- Mirlet7f2 (microRNA let-7f-2): ISO from CTD PMID:31570982
- Il6 (interleukin 6): ameliorates, ISO PMID:32084395

Further genes annotated to more specific terms (4):
- Mfn1 (mitofusin 1)
- Ccn1 (cellular communication network factor 1)
- Mapk8 (mitogen-activated protein kinase 8)
- Jun (Jun proto-oncogene, AP-1 transcription factor subunit)
